adenosine deaminase activity
Rattus norvegicus, Gene Ontology annotations

Catalysis of the reaction: adenosine + H2O = inosine + NH4+.

Identifier: GO:0004000
Synonyms: adenosine deaminase reaction
Parent terms: is a hydrolase activity, acting on carbon-nitrogen (but not peptide) bonds, in cyclic amidines; is a deaminase activity
Child terms with annotated genes: tRNA-specific adenosine deaminase activity (7)
Aspect: molecular function
Evidence codes: IBA biological aspect of ancestor; IDA direct assay; IEA electronic annotation; ISO sequence orthology; ISS sequence or structural similarity

Genes annotated directly (3):
- Ada (adenosine deaminase): enables, IDA PMID:11038259; IDA PMID:12675911; IDA PMID:19900420; IDA PMID:3746429; 6 more
- Adarb1 (adenosine deaminase, RNA-specific, B1): enables, IEA; ISO
- Lacc1 (laccase domain containing 1): enables, ISO

Genes annotated directly: enables, IEA (5):
Adad1, Adarb2, Adad2, Adat1, Adar

Further genes annotated to more specific terms (1):
Adat2
